mucopolysaccharidosis type IIIA
Homo sapiens, Alliance of Genome Resources disease annotations

A mucopolysaccharidosis III characterized by severe clinical manifestation and earlier age of onset compared to other forms of mucopolysaccharidosis III that has material basis in homozygous or compound heterozygous mutation in the SGSH gene on chromosome 17q25.3.

Identifier: DOID:0111395
Synonyms: heparan sulfamidase deficiency; MPS 3 A; MPS3A; MPS III A; MPS IIIA; MPSIIIA
Parent terms: is a autosomal recessive disease; is a mucopolysaccharidosis III
Evidence codes: IAGP association of genotype and phenotype; IEA electronic annotation

Associated genes (1):
- SGSH (N-sulfoglucosamine sulfohydrolase): implicated via orthology, IEA based on Sgsh (Dme), sgsh (Dre) | implicated, IAGP
